GOBP_NEGATIVE_REGULATION_OF_SMOOTHENED_SIGNALING_PATHWAY
Homo sapiens, MSigDB 2026.2.Hs, GO biological process

negative regulation of smoothened signaling pathway

Exact source: GO:0045879

Members (29):
PRKAR1A BTRC HERC4 PTCH2 UBR5 GLIS2 MOSMO TULP3 KIF7 KCTD6 GPC3 RAB23 PTCH1 VCP KCTD1 SUFU GLI3 MEGF8 HHIP GSK3B PRKCD PRKACA RACK1 NCOA2 IFT122
GPR161 KCTD21 MGRN1 RBX1
